microRNA set: regulation of telomere maintenance (GO:0032204)
Species: Mus musculus
Database: miEAA, GO Annotations indirect mature

microRNAs (29):
mmu-miR-7b-5p, mmu-miR-3059-5p, mmu-let-7b-5p, mmu-miR-881-3p, mmu-miR-1224-5p, mmu-miR-329-3p, mmu-miR-466d-5p, mmu-miR-3108-5p, mmu-miR-686, mmu-miR-1933-5p, mmu-miR-466i-5p, mmu-miR-470-5p, mmu-miR-466k, mmu-let-7c-5p, mmu-miR-17-5p, mmu-miR-129-5p, mmu-miR-3073a-5p, mmu-miR-188-5p, mmu-miR-122-5p, mmu-miR-362-3p, mmu-miR-709, mmu-miR-377-3p, mmu-miR-449a-5p, mmu-miR-466l-5p, mmu-miR-301b-3p,
mmu-miR-499-5p, mmu-miR-451a, mmu-miR-3063-3p, mmu-miR-679-5p
